Organism: Homo sapiens
Source: Harmonizome dataset NURSA Protein Complexes
Set type: protein complex
Association: protein-protein complex associations by identification of protein in complex recovered using IP-MS
Measurement: protein complex by immuno-precipitation followed by mass spectrometry

Genes (66):
- ACTG1 (actin gamma 1)
- ACTG2 (actin gamma 2, smooth muscle)
- ALPI (alkaline phosphatase, intestinal)
- CAPZA1 (capping actin protein of muscle Z-line subunit alpha 1)
- CAPZA2 (capping actin protein of muscle Z-line subunit alpha 2)
- CAPZB (capping actin protein of muscle Z-line subunit beta)
- CCT2 (chaperonin containing TCP1 subunit 2)
- CCT6A (chaperonin containing TCP1 subunit 6A)
- CNOT1 (CCR4-NOT transcription complex subunit 1)
- CNOT10 (CCR4-NOT transcription complex subunit 10)
- CNOT11 (CCR4-NOT transcription complex subunit 11)
- CNOT12 (CCR4-NOT transcription complex subunit 12)
- CNOT2 (CCR4-NOT transcription complex subunit 2)
- CNOT3 (CCR4-NOT transcription complex subunit 3)
- CNOT6 (CCR4-NOT transcription complex subunit 6)
- CNOT6L (CCR4-NOT transcription complex subunit 6 like)
- CNOT7 (CCR4-NOT transcription complex subunit 7)
- CNOT8 (CCR4-NOT transcription complex subunit 8)
- CNOT9 (CCR4-NOT transcription complex subunit 9)
- CPSF6 (cleavage and polyadenylation specific factor 6)
- CSTA (cystatin A)
- DDB1 (damage specific DNA binding protein 1)
- DDX17 (DEAD-box helicase 17)
- DFFA (DNA fragmentation factor subunit alpha)
- DFFB (DNA fragmentation factor subunit beta)
- DSG1 (desmoglein 1)
- EEF1A1 (eukaryotic translation elongation factor 1 alpha 1)
- EPHA3 (EPH receptor A3)
- FCHSD1 (FCH and double SH3 domains 1)
- FHL2 (four and a half LIM domains 2)
- FHL3 (four and a half LIM domains 3)
- GCN1 (GCN1 activator of EIF2AK4)
- HSP90AA1 (heat shock protein 90 alpha family class A member 1)
- HSP90AB1 (heat shock protein 90 alpha family class B member 1)
- HSPA1B (heat shock protein family A (Hsp70) member 1B)
- HSPA1L (heat shock protein family A (Hsp70) member 1 like)
- HSPA2 (heat shock protein family A (Hsp70) member 2)
- HSPA5 (heat shock protein family A (Hsp70) member 5)
- HSPA6 (heat shock protein family A (Hsp70) member 6)
- HSPA8 (heat shock protein family A (Hsp70) member 8)
- KARS1 (lysyl-tRNA synthetase 1)
- LCN1 (lipocalin 1)
- LCT (lactase)
- LMNA (lamin A/C)
- MAP1B (microtubule associated protein 1B)
- MYH14 (myosin heavy chain 14)
- MYH9 (myosin heavy chain 9)
- NRBF2 (nuclear receptor binding factor 2)
- PCBP2 (poly(rC) binding protein 2)
- PIK3C3 (phosphatidylinositol 3-kinase catalytic subunit type 3)
- PIK3R4 (phosphoinositide-3-kinase regulatory subunit 4)
- PRPH (peripherin)
- RARS1 (arginyl-tRNA synthetase 1)
- RAVER1 (ribonucleoprotein, PTB binding 1)
- TFCP2 (transcription factor CP2)
- TPM4 (tropomyosin 4)
- TUBA1C (tubulin alpha 1c)
- TUBA3E (tubulin alpha 3e)
- TUBB (tubulin beta class I)
- TUBB2A (tubulin beta 2A class IIa)
- TUBB4B (tubulin beta 4B class IVb)
- TUBB6 (tubulin beta 6 class V)
- TUBB7P (tubulin beta 7 pseudogene)
- UBP1 (upstream binding protein 1)
- UBQLN1 (ubiquilin 1)
- UGDH (UDP-glucose 6-dehydrogenase)

Set: BL1484 (MLST8)
